GO term: muramoyltetrapeptide carboxypeptidase activity
Species: Escherichia coli K-12
Database: Gene Ontology annotations
Description: GlcNAc-MurNAc-L-alanyl-gamma-D-glutamyl-meso-diaminopimelyl-D-alanine + H2O = GlcNAc-MurNAc-L-alanyl-gamma-D-glutamyl-meso-diaminopimelate + D-alanine.
Identifier: GO:0106415
Parent terms: is a carboxypeptidase activity
Aspect: molecular function
Evidence codes: IBA biological aspect of ancestor; IDA direct assay; IEA electronic annotation

Genes annotated directly (2):
- ldcA (murein tetrapeptide carboxypeptidase): enables, IDA PMID:10428950; IEA; IBA
- mepS (peptidoglycan endopeptidase/peptidoglycan L,D-carboxypeptidase): enables, IEA
